GO term: cis-trans isomerase activity
Species: Rattus norvegicus
Database: Gene Ontology annotations
Description: Catalysis of a reaction that interconverts cis and trans isomers. Atoms or groups are termed cis or trans to one another when they lie respectively on the same or on opposite sides of a reference plane identifiable as common among stereoisomers.
Identifier: GO:0016859
Parent terms: is a isomerase activity
Child terms with annotated genes: peptidyl-prolyl cis-trans isomerase activity (40); maleylacetoacetate isomerase activity (1); retinol isomerase activity (2)
Aspect: molecular function
Evidence codes: ISO sequence orthology; ISS sequence or structural similarity

Genes annotated directly (2):
- Pin1 (peptidylprolyl cis/trans isomerase, NIMA-interacting 1): enables, ISO
- Degs1 (delta(4)-desaturase, sphingolipid 1): enables, ISS

Further genes annotated to more specific terms (41):
Aip, Aipl1, ENSRNOG00000065084, ENSRNOG00000068459, ENSRNOG00000068575, Fkbp10, Fkbp11, Fkbp14, Fkbp1a, Fkbp1b, Fkbp2, Fkbp3, Fkbp4, Fkbp5, Fkbp7, Fkbp8, Fkbp9, Gstz1, LOC100911252, LOC134479414, LOC134479420, LOC134479421, Nktr, Pin4, Ppia,
Ppial4d, Ppial4g, Ppib, Ppic, Ppid, Ppidl1, Ppie, Ppif, Ppig, Ppih, Ppil1, Ppil3, Ppil4, Ppwd1, Ptpa, Rpe65
